nerve growth factor binding
Homo sapiens, miEAA, miRPathDB GO Molecular function mature

microRNAs (2):
hsa-miR-4505, hsa-miR-5787
